# PMC4595011-pgen.1005555.s001.xlsx-COMMONLY DOWN-regulated-Ensembl Gene Id

Organism: Homo sapiens
Source: Enrichr library Rummagene signatures
Set type: gene sets mined from supplementary tables of open-access papers
Resource: https://rummagene.com/

Labelled down (149):
ABHD12B, ACSL3, ADAMTS4, ADCY1, AIM2, APOC1, APOLD1, ARHGAP31, ARHGEF39, ASIP, ASPM, ATP12A, BCL2A1, BIRC7, BNIP3L, C1R, C1S, CACNA1D, CAMKK1, CBR3, CCNE2, CD68, CFAP61, CKAP2L, CLSPN,
CNDP1, COL19A1, COL9A1, CSPG4, CYB5R2, CYGB, DDI2, DHRS2, DOK3, DPEP1, DYNLT2B, E2F8, ECM1, EGR1, EGR2, EGR3, ENO2, ERFE, FARP2, FCGR2A, FCGR2B, FCGR2C, FGF14, GABRP, GALNT3,
GAS7, GEM, GHR, GPC5, GPD2, GPR45, GRK3, HAS2, HES1, HIPK2, HMMR, HPDL, IGF1, ISG20, ITGA7, ITGAX, JAKMIP2, KCNG3, LAMC3, LDB3, LDHA, LGALS1, LPL, MFAP2, MMP8,
MPZ, N4BP2, NAP1L5, NAV1, NCAPH, NEMP2, NFIB, NFKBIZ, NKAIN4, NPM1, NR5A2, OSBPL10, PBRM1, PCSK9, PDE3B, PER3, PERM1, PHYHIP, PI15, PKD1L1, PLCB2, PLCL1, PLLP, PLP1, PPARGC1A,
PRDM7, PRDM9, PROCR, PRSS33, PTGDS, RAPGEF5, RBPMS2, RGS17, RGS7, RORB, RXRG, S100A16, SCGB3A2, SEL1L3, SELENBP1, SH3PXD2B, SHB, SHTN1, SLC5A4, SLC5A9, SOX6, SOX8, SPEF2, SPRR2A, SPRR2B,
SPRR2D, SPRR2E, SPRR2F, SPRR2G, SSX2IP, STARD10, SVIP, SWAP70, SYT13, TFEB, TGFB2, TLCD4, TM4SF19, TMCC3, TMX4, TNS1, TNS3, TP53I11, TRPM6, UBAP1L, UCN2, YPEL4, ZC3H11A, ZC3H11B

Study: PMC4595011
